Set: PRKACG
Organism: Homo sapiens
Source: Enrichr library KEA 2015
Set type: substrates of a kinase
Resource: http://amp.pharm.mssm.edu/Enrichr

Genes (176):
AANAT ABCA1 ABCB1 ACACA ACACB ACLY ADD1 ADD2 ADRB2 AKAP13 ALOX5 ANXA1 APC AQP2 ASIC1 ATF2 ATP2B1 AURKA BAD BRAF CACNB2 CAD CAMKK1 CAPN2 CASP6
CCND1 CDK16 CEBPB CETN1 CETN2 CFTR CIITA CSF2RB CSNK1D CTPS1 CUL5 CUX1 CYP2B6 DMTN DNM1L DSP EP300 EPB42 ESR1 ETV5 FBP1 FGA FGF2 FXYD1 GABRB1
GFAP GFPT1 GFPT2 GJB1 GMFB GNA13 GP1BB GRIA1 GRIA4 GRIK2 GRK1 GRK2 GRK7 GSK3A GSK3B H1-2 H2BC5 HAND1 HDAC8 HLA-A HMGCR HMGN1 HNF4A HNRNPA1 HNRNPD
HRH1 HSPB1 IRS1 ITGA4 ITPR1 KCNH2 KPNA2 LASP1 LCP1 LIPE LRP1 LYZ MAPT MC4R MIP MSN MTOR MYBPC3 MYLK MYOM1 NCF1 NEDD4L NF2 NFATC1 NFE2L1
NFKB1 NGFR NOLC1 NOS1 NOS3 NPR1 NR4A1 PAH PDC PDE3B PDE4B PDE5A PFKFB1 PFKFB2 PFKFB3 PFKL PIN1 PKLR PLCB3 PLCG1 PLIN1 PLN POU2F1 PPP1R14A PPP1R14D
PPP1R1B PPP1R3A PPP1R8 PPP1R9B PRKAA1 PRKAA2 PRKAB1 PRKACA PRKACG PRKAR2A PRKAR2B PSEN1 PTBP1 PTGER4 PTPN12 PTPN7 RAF1 RAP1A RAP1B RAP1GAP REL RGS10 RGS14 RHOA RYR2
SCN2A SGK1 SI SLC2A2 SLC4A4 SNAPIN SOX9 SRC STK24 STMN1 STOM SUN2 SYN1 SYN2 TAL1 TH THOP1 THRA TNNI3 TPH1 VASP VDR VIM VTN WT1
YWHAZ
